# Aluminium lung

Organism: Homo sapiens
Source: Enrichr library Rare Diseases AutoRIF Gene Lists
Set type: genes associated with a disease
Resource: https://amp.pharm.mssm.edu/geneshot/

Genes (228):
TLR2, EPCAM, CD4, NLRP3, RTN4, NODAL, SCGB1A1, IL17C, REN, TGFB1, BUB1, BDNF, DCT, NEB, PAM, CARS1, CD19, ORMDL3, CTRL, CPA3, CD14, NUCLEOLIN, SARS1, ATR, PDCD4,
GLA, CCR7, CCL24, AHR, PRKN, IL6, PAPPA, CCL17, CD163, RAG2, SRI, TARS1, TRPA1, C2, CXCL1, IL4, BCHE, MICA, STAT3, GSTP1, PTPN6, TLR4, BAX, IL10, APP,
MPI, TLR9, PRX, POR, SCD, ABO, ALOX5, ARF6, CCL11, PTGS2, CXCL2, MAL, FLT3, NPS, ABCG1, ECD, ACAP1, AUH, CCL22, NFE2L2, TANK, COIL, STAR, CXCL10, LIF,
FRY, OSCAR, CD40, CTLA4, ASL, FOLH1, CXCR2, PCNA, INPP5D, KDR, APCS, FOXP3, MALL, CCL2, CYP2C9, CASP3, STAM, IL5, ADRB2, MIP, MOK, CYP1A1, TERT, APC, KIT,
NLRC4, SPR, HRAS, SIRT1, LOX, MCOLN1, DPP4, FGF2, CCL5, EGFR, GPI, CBLIF, MCOLN3, CD80, GAN, HEBP1, MCOLN2, FH, APOE, TBX21, INS, CIC, RGS13, GPX2, IL13,
GFAP, MAPK3, MKI67, ESD, DLD, TRIM29, CYP1B1, CD2, MPL, GIP, ACR, ARG1, HPD, HLA-P, TTL, MTOR, EGF, CD28, NQO1, VIP, GATA3, FAP, EPO, TNFRSF4, CXCL5,
MAG, MPO, BCL2L1, CD44, CCL3, ICAM1, FPR2, TFG, DPT, TRPM2, ACE, IL17A, NOS2, KY, MYD88, ATM, CCL4, APEX1, TRPV1, CA2, TTPA, OAT, KEAP1, FEV, RORC,
GZMB, CAST, CD86, CCL19, MBP, CD68, FAS, CD59, IL17F, CHIA, CALU, MUSK, NMB, BAD, TSLP, CD69, KL, CCL21, SDC4, CFP, RHO, TLR7, TNF, CCR4, GPT,
KLHL27, RELA, HP, GSTM1, TOX, CASP1, MYC, SRM, AIM2, IDE, MMUT, CCL20, MUC5AC, TLR3, DMD, ARC, PAH, MMP9, MIF, H2AX, IL12A, CRP, UBC, IL18, REG3A,
CAPS, SP2, THBS1
